RPL4 (Homo sapiens): relations recorded in curated interaction databases (part 2 of 2)

RPL4 interacts with RPL36A (IntAct) [PMID 25901680, 29143818, 33479117]; RPL36AL (BioGRID) [PMID 33961781]; RPL37 (IntAct/BioGRID) [PMID 25901680, 29143818, 33479117, 35831314]; RPL37A (IntAct/BioGRID) [PMID 22939629, 25901680, 26344197, 28514442, 29143818, 33479117 and 2 more]; RPL38 (IntAct/BioGRID) [PMID 25901680, 26344197, 29143818, 33479117, 35271311, 35831314]; RPL39 (IntAct) [PMID 25901680, 29143818, 33479117]; RPL3L (BioGRID) [PMID 26344197]; RPL41 (IntAct) [PMID 25901680, 29143818]; RPL5 (IntAct/DIP/BioGRID) [PMID 22939629, 25866880, 25901680, 26344197, 26908445, 29143818 and 3 more]; RPL6 (IntAct/BioGRID/HPRD) [PMID 14743216, 22939629, 25901680, 26344197, 29143818, 33479117 and 3 more]; RPL7 (IntAct/BioGRID) [PMID 22939629, 25901680, 26344197, 29143818, 33479117, 35271311]; RPL7A (IntAct/BioGRID) [PMID 22939629, 25901680, 26344197, 29143818, 33479117, 33961781 and 2 more]; RPL7L1 (BioGRID) [PMID 33961781]; RPL8 (IntAct/BioGRID/HPRD) [PMID 14743216, 22939629, 25901680, 26186194, 26344197, 28514442 and 4 more]; RPL9 (IntAct/BioGRID) [PMID 22939629, 25901680, 26344197, 29143818, 33479117, 35271311 and 1 more]; RPL9P7 (IntAct/BioGRID) [PMID 22939629, 25901680, 26344197, 29143818, 33479117, 35271311 and 1 more]; RPL9P8 (IntAct/BioGRID) [PMID 22939629, 25901680, 26344197, 29143818, 33479117, 35271311 and 1 more]; RPLP0 (BioGRID) [PMID 22939629, 26344197, 33961781, 35271311, 35831314]; RPLP0P6 (BioGRID) [PMID 22939629]; RPLP1 (BioGRID) [PMID 22939629, 26344197, 35271311, 35831314]; RPLP2 (BioGRID) [PMID 26344197, 33961781, 35271311, 35831314]; RPN1 (IntAct) [PMID 28877994]; RPRD1B (IntAct) [PMID 28877994]; RPS10 (IntAct/BioGRID) [PMID 25901680, 26344197, 29143818]; RPS11 (IntAct/BioGRID/HPRD) [PMID 14743216, 22939629, 25901680, 26344197, 29143818, 35271311].
RPL4 interacts with RPS12 (IntAct/BioGRID) [PMID 22939629, 26344197, 29143818, 35271311]; RPS13 (IntAct/BioGRID/HPRD) [PMID 14743216, 22939629, 25901680, 26344197, 29143818, 33961781]; RPS14 (IntAct/BioGRID) [PMID 22939629, 25901680, 26344197, 28514442, 29143818, 35271311]; RPS15 (IntAct/BioGRID) [PMID 25901680, 26344197, 29143818, 33961781]; RPS15A (IntAct/BioGRID) [PMID 22939629, 25901680, 26344197, 29143818, 35271311]; RPS16 (IntAct/BioGRID) [PMID 22939629, 25901680, 26344197, 29143818, 35271311]; RPS17 (IntAct/BioGRID) [PMID 22939629, 25901680, 26344197, 29143818]; RPS18 (IntAct/BioGRID) [PMID 25901680, 26344197, 29143818, 35271311]; RPS19 (IntAct/BioGRID) [PMID 22939629, 25901680, 26344197, 29143818, 35271311]; RPS2 (IntAct/BioGRID) [PMID 22939629, 25901680, 26344197, 29143818, 35271311]; RPS20 (IntAct/DIP/BioGRID) [PMID 22939629, 25866880, 25901680, 26344197, 29143818, 35271311]; RPS21 (IntAct/BioGRID) [PMID 22939629, 25901680, 29143818, 35271311]; RPS23 (IntAct/BioGRID) [PMID 22939629, 25901680, 26344197, 29143818, 35271311]; RPS24 (IntAct/BioGRID) [PMID 22939629, 25901680, 29143818]; RPS25 (IntAct/BioGRID) [PMID 22939629, 25901680, 26344197, 29143818, 35271311]; RPS26 (IntAct/BioGRID) [PMID 22939629, 25901680, 26344197, 29143818, 35271311]; RPS27 (IntAct/BioGRID) [PMID 25901680, 26344197, 29143818, 35271311]; RPS27A (IntAct/BioGRID) [PMID 22939629, 25901680, 26344197, 29143818, 33961781]; RPS27L (BioGRID) [PMID 22939629, 35271311]; RPS28 (IntAct/BioGRID) [PMID 22939629, 25901680, 29143818, 35271311]; RPS29 (IntAct) [PMID 25901680, 29143818]; RPS3 (IntAct/DIP/BioGRID) [PMID 22939629, 25866880, 25901680, 26344197, 29143818, 35271311]; RPS3A (IntAct/BioGRID) [PMID 22939629, 25901680, 26344197, 29143818, 33961781, 35271311]; RPS4X (IntAct/BioGRID) [PMID 22939629, 25901680, 26344197, 29143818, 35271311]; RPS4Y2 (BioGRID) [PMID 33961781].
RPL4 interacts with RPS5 (IntAct/BioGRID) [PMID 22939629, 25901680, 26344197, 29143818, 35271311]; RPS6 (IntAct/DIP/BioGRID) [PMID 22939629, 25866880, 25901680, 26344197, 27022092, 29143818 and 3 more]; RPS6KB2 (BioGRID) [PMID 30320934]; RPS7 (IntAct/BioGRID) [PMID 22939629, 25901680, 26344197, 29143818, 35271311]; RPS8 (IntAct/BioGRID) [PMID 22939629, 25901680, 26344197, 29143818, 35271311]; RPS9 (IntAct/BioGRID) [PMID 22939629, 25901680, 26344197, 29143818]; RPSA (IntAct/BioGRID) [PMID 22939629, 25901680, 26344197, 28877994, 29143818, 35271311]; RPTOR (BioGRID) [PMID 25940091]; RRBP1 (IntAct) [PMID 28877994]; RRP12 (BioGRID) [PMID 33961781]; RRP15 (BioGRID) [PMID 33961781]; RRP1B (IntAct/BioGRID) [PMID 19710015, 20926688, 33961781]; RRP7A (BioGRID) [PMID 33961781]; RRP8 (IntAct/BioGRID) [PMID 28514442, 33961781]; RRP9 (BioGRID) [PMID 33961781]; RRS1 (IntAct/BioGRID) [PMID 28514442, 33961781]; RSBN1 (BioGRID) [PMID 33961781]; RSL1D1 (BioGRID) [PMID 22939629, 33961781]; RSL24D1 (BioGRID) [PMID 33961781]; RSPRY1 (IntAct) [PMID 28877994]; RUFY1 (BioGRID) [PMID 36282215]; SAFB (IntAct) [PMID 28877994]; SAR1A (BioGRID) [PMID 35844135]; SAR1B (BioGRID) [PMID 35844135]; SART3 (IntAct/BioGRID) [PMID 28514442].
RPL4 interacts with SBDS (BioGRID) [PMID 19602484]; SCAF4 (BioGRID) [PMID 33961781]; SDC4 (IntAct) [PMID 28877994]; SEC13 (IntAct) [PMID 28877994]; SEC23A (IntAct) [PMID 28877994]; SEC23B (IntAct) [PMID 28877994]; SEC24C (IntAct) [PMID 28877994]; SEC61A1 (BioGRID) [PMID 35271311]; SEC61B (BioGRID) [PMID 35271311]; SEC63 (BioGRID) [PMID 33957083]; SEH1L (IntAct) [PMID 28877994]; SEMA7A (IntAct) [PMID 28877994]; SENP3 (BioGRID) [PMID 33961781]; SEPHS1 (IntAct) [PMID 28877994]; SEPTIN2 (IntAct) [PMID 28877994]; SEPTIN7 (IntAct) [PMID 28877994]; SERBP1 (BioGRID) [PMID 22939629, 35271311]; SERPINH1 (IntAct) [PMID 28877994]; SET (IntAct) [PMID 28877994]; SETD1A (IntAct) [PMID 28877994]; SF1 (IntAct) [PMID 28877994]; SF3B6 (BioGRID) [PMID 34133714]; SFN (BioGRID) [PMID 17361185]; SFPQ (IntAct) [PMID 28877994]; SGF29 (IntAct) [PMID 28877994].
RPL4 interacts with SGTA (IntAct) [PMID 28877994]; SH3GL1 (IntAct) [PMID 28877994]; SH3KBP1 (IntAct) [PMID 28877994]; SHKBP1 (IntAct) [PMID 28877994]; SIPA1L3 (IntAct) [PMID 28877994]; SIRT7 (BioGRID) [PMID 22586326]; SKI (BioGRID) [PMID 25670202]; SLBP (IntAct) [PMID 28877994]; SLC25A5 (BioGRID) [PMID 22939629]; SMAD3 (IntAct/BioGRID) [PMID 18729074]; SMARCAD1 (IntAct/BioGRID) [PMID 30021884]; SMN1 (IntAct) [PMID 28877994]; SMN2 (IntAct) [PMID 28877994]; SMTN (IntAct) [PMID 28877994]; SNAI1 (BioGRID) [PMID 29331416]; SND1 (BioGRID) [PMID 22939629]; SNIP1 (BioGRID) [PMID 30404004]; SNRNP70 (IntAct/BioGRID) [PMID 28877994, 29802200]; SNU13 (BioGRID) [PMID 22939629]; SNW1 (IntAct) [PMID 20467437, 28877994]; SNX9 (IntAct) [PMID 28877994]; SORBS1 (IntAct/BioGRID) [PMID 21988832, 28877994]; SORBS2 (IntAct) [PMID 28877994]; SOX2 (BioGRID) [PMID 21280222]; SPATS2L (BioGRID) [PMID 33961781].
RPL4 interacts with SPDL1 (BioGRID) [PMID 30258100]; SPINT1 (IntAct) [PMID 28877994]; SPRTN (BioGRID) [PMID 33567341]; SPTAN1 (IntAct) [PMID 28877994]; SPTBN1 (IntAct) [PMID 28877994]; SQSTM1 (IntAct) [PMID 28877994]; SRBD1 (BioGRID) [PMID 33961781]; SRC (IntAct) [PMID 28877994]; SRP19 (BioGRID) [PMID 35271311]; SRP54 (BioGRID) [PMID 35271311]; SRP68 (BioGRID) [PMID 33961781, 35271311]; SRP72 (BioGRID) [PMID 33961781, 35271311]; SRP9 (BioGRID) [PMID 35271311]; SRPK1 (BioGRID) [PMID 33961781]; SRPK2 (BioGRID) [PMID 33961781]; SRPRA (BioGRID) [PMID 35271311]; SRRM1 (BioGRID) [PMID 33961781]; SRRM2 (IntAct) [PMID 28877994]; SRRT (IntAct) [PMID 28877994]; SRSF1 (IntAct/BioGRID) [PMID 19116412, 33961781]; SRSF5 (BioGRID) [PMID 33961781]; SRSF6 (BioGRID) [PMID 33961781]; SSB (BioGRID) [PMID 35271311]; SSR1 (IntAct/BioGRID) [PMID 28877994, 35271311]; SSR4 (BioGRID) [PMID 35271311].
RPL4 interacts with STAU1 (BioGRID) [PMID 23125841, 30948266, 33961781]; STIP1 (BioGRID) [PMID 33239621]; STK4 (IntAct) [PMID 23386615]; STOML2 (IntAct) [PMID 28877994]; STON2 (IntAct) [PMID 28877994]; SUMO2 (BioGRID) [PMID 19394292, 32786267]; SURF6 (BioGRID) [PMID 33961781]; SYVN1 (BioGRID) [PMID 32888949]; TAF1A (BioGRID) [PMID 33961781]; TAF1B (BioGRID) [PMID 33961781]; TAF1C (BioGRID) [PMID 33961781]; TAF1D (BioGRID) [PMID 33961781]; TARBP2 (BioGRID) [PMID 35271311]; TARDBP (BioGRID) [PMID 20020773]; TARS1 (BioGRID) [PMID 22939629]; TAX1BP1 (BioGRID) [PMID 33545068]; TBL3 (BioGRID) [PMID 33961781]; TEFM (BioGRID) [PMID 33961781]; TENT4B (BioGRID) [PMID 33961781]; TENT5D (BioGRID) [PMID 35271311]; TEX10 (BioGRID) [PMID 33961781]; TFCP2 (BioGRID) [PMID 31501420]; TFG (IntAct/BioGRID) [PMID 26496610]; TIPARP (BioGRID) [PMID 35439318]; TMPO (BioGRID) [PMID 28902428].
RPL4 interacts with TNF (BioGRID) [PMID 27545878]; TNFAIP8L1 (BioGRID) [PMID 35152003]; TNPO2 (BioGRID) [PMID 28148929]; TOP2A (BioGRID) [PMID 33961781, 35271311]; TP53 (BioGRID) [PMID 23443559, 26908445, 32807901]; TPT1 (IntAct) [PMID 27607350]; TRIM23 (BioGRID) [PMID 35844135]; TRIM25 (BioGRID) [PMID 29117863]; TRIM31 (BioGRID) [PMID 34650049]; TRIM37 (BioGRID) [PMID 32908313, 33194618]; TRIM56 (BioGRID) [PMID 33961781]; TRIM67 (BioGRID) [PMID 36215168]; TRIM7 (BioGRID) [PMID 32853985]; TRIM9 (IntAct) [PMID 16169070]; TRIP12 (BioGRID) [PMID 33961781]; TRIP4 (BioGRID) [PMID 27684187]; TRMT1L (BioGRID) [PMID 33961781, 35271311]; TSC2 (IntAct/BioGRID) [PMID 21653829]; TSPYL2 (BioGRID) [PMID 33961781]; TTF1 (BioGRID) [PMID 33961781]; TUBA1C (BioGRID) [PMID 22939629]; TUT7 (BioGRID) [PMID 33961781]; TWNK (BioGRID) [PMID 33961781]; U2SURP (BioGRID) [PMID 33961781]; UBA52 (IntAct/BioGRID) [PMID 25901680, 26344197, 29143818, 33479117].
RPL4 interacts with UBAP2L (BioGRID) [PMID 31114027]; UBB (BioGRID) [PMID 26344197]; UBC (BioGRID) [PMID 26344197]; UBE2M (BioGRID) [PMID 28581483]; UBL4A (BioGRID) [PMID 23246001]; UFL1 (BioGRID) [PMID 32807901]; UQCRH (BioGRID) [PMID 22939629]; URB1 (BioGRID) [PMID 33961781]; URB2 (BioGRID) [PMID 33961781]; USP14 (BioGRID) [PMID 30425250]; UTP23 (BioGRID) [PMID 33961781]; VCAM1 (IntAct/BioGRID) [PMID 19738201, 22623428]; VPS26A (IntAct/BioGRID) [PMID 30021884]; VRK1 (BioGRID) [PMID 28927264]; WDR12 (BioGRID) [PMID 26344197]; WDR3 (BioGRID) [PMID 33961781]; WDR36 (BioGRID) [PMID 33961781]; WDR5 (BioGRID) [PMID 33022573]; WDR74 (BioGRID) [PMID 33961781]; WDR76 (BioGRID) [PMID 33961781]; WWP2 (BioGRID) [PMID 31048545]; XPO1 (BioGRID) [PMID 26673895]; XRN1 (BioGRID) [PMID 33961781]; YAP1 (BioGRID) [PMID 31501420]; YBX1 (BioGRID) [PMID 33961781].
RPL4 interacts with YTHDC2 (BioGRID) [PMID 33961781]; YWHAE (BioGRID) [PMID 20462248]; ZBTB11 (BioGRID) [PMID 33961781]; ZC3H18 (IntAct/BioGRID) [PMID 29298432]; ZC3H3 (BioGRID) [PMID 33961781]; ZC3HAV1 (BioGRID) [PMID 33961781]; ZCCHC7 (BioGRID) [PMID 33961781]; ZEB1 (BioGRID) [PMID 34462429]; ZFC3H1 (BioGRID) [PMID 33961781]; ZNF107 (BioGRID) [PMID 33961781]; ZNF189 (BioGRID) [PMID 33961781]; ZNF22 (BioGRID) [PMID 33961781]; ZNF317 (BioGRID) [PMID 33961781]; ZNF320 (BioGRID) [PMID 33961781]; ZNF324 (BioGRID) [PMID 33961781]; ZNF326 (BioGRID) [PMID 33961781]; ZNF346 (BioGRID) [PMID 33961781]; ZNF397 (BioGRID) [PMID 33961781]; ZNF48 (BioGRID) [PMID 33961781]; ZNF512 (IntAct/BioGRID) [PMID 28514442, 33961781]; ZNF574 (BioGRID) [PMID 33961781]; ZNF629 (BioGRID) [PMID 33961781]; ZNF638 (BioGRID) [PMID 33961781]; ZNF668 (BioGRID) [PMID 33961781]; ZNF746 (BioGRID) [PMID 25315684].
RPL4 interacts with ZNF770 (BioGRID) [PMID 33961781]; ZNF845 (BioGRID) [PMID 33961781]; ZNF865 (BioGRID) [PMID 33961781]; ZRANB1 (BioGRID) [PMID 35944360].
RPL4 is in a complex with ACTA2 (CORUM) [PMID 12777385]; ACTG2 (CORUM) [PMID 12777385]; BRIX1 (CORUM) [PMID 12777385]; CDC37 (CORUM) [PMID 14743216]; CHUK (CORUM) [PMID 14743216]; DDX21 (CORUM) [PMID 12777385]; DHX9 (CORUM) [PMID 12777385]; EBNA1BP2 (CORUM) [PMID 12777385]; EEF1A1 (CORUM) [PMID 12777385]; EEF2 (CORUM) [PMID 12777385]; FAU (CORUM) [PMID 14681386]; FBL (CORUM) [PMID 12777385, 14743216]; GNL3 (CORUM) [PMID 12777385]; H1-10 (CORUM) [PMID 12777385]; H1-3 (CORUM) [PMID 12777385]; H2BC14 (CORUM) [PMID 12777385]; HNRNPA1 (CORUM) [PMID 12777385]; HNRNPM (CORUM) [PMID 12777385]; HNRNPU (CORUM) [PMID 12777385]; HSP90AA1 (CORUM) [PMID 14743216]; HSP90AB1 (CORUM) [PMID 14743216]; IGF2BP1 (CORUM) [PMID 12777385]; IKBKB (CORUM) [PMID 14743216]; IKBKG (CORUM) [PMID 14743216]; ILF2 (CORUM) [PMID 12777385].
RPL4 is in a complex with ILF3 (CORUM) [PMID 12777385]; LUC7L2 (CORUM) [PMID 12777385]; LYAR (CORUM) [PMID 12777385]; MAP3K14 (CORUM) [PMID 14743216]; MYBBP1A (CORUM) [PMID 12777385]; NAP1L1 (CORUM) [PMID 12777385]; NCL (CORUM) [PMID 12777385]; NOLC1 (CORUM) [PMID 12777385]; NOP56 (CORUM) [PMID 12777385]; NOP58 (CORUM) [PMID 12777385]; NPM1 (CORUM) [PMID 12777385]; PWP1 (CORUM) [PMID 12777385]; RBM28 (CORUM) [PMID 12777385]; RNA28S5 (IntAct) [PMID 14681455, 25901680, 26684695, 30075139, 34081545, 36517592]; RNA5-8S5 (IntAct) [PMID 14681455, 25901680, 26684695, 30075139, 34081545, 36517592]; RNA5S17 (IntAct) [PMID 14681455, 25901680, 26684695, 30075139, 34081545, 36517592]; RPL10 (IntAct/CORUM) [PMID 12777385, 14681386, 14681455, 25901680, 26684695, 30075139 and 2 more]; RPL10A (IntAct/CORUM) [PMID 12777385, 14681386, 14681455, 25901680, 26684695, 30075139 and 2 more]; RPL10L (IntAct) [PMID 14681455, 25901680, 30075139]; RPL11 (IntAct/CORUM) [PMID 12777385, 14681386, 14681455, 25901680, 26684695, 30075139 and 2 more]; RPL12 (IntAct/CORUM) [PMID 12777385, 14681386, 14681455, 25901680, 26684695, 30075139 and 2 more]; RPL13 (IntAct/CORUM) [PMID 12777385, 14681386, 14681455, 25901680, 26684695, 30075139 and 2 more]; RPL13A (IntAct/CORUM) [PMID 12777385, 14681386, 14681455, 25901680, 26684695, 30075139 and 2 more]; RPL14 (IntAct/CORUM) [PMID 12777385, 14681386, 14681455, 25901680, 26684695, 30075139 and 2 more]; RPL15 (IntAct/CORUM) [PMID 12777385, 14681386, 14681455, 25901680, 26684695, 30075139 and 2 more].
RPL4 is in a complex with RPL17 (IntAct/CORUM) [PMID 12777385, 14681386, 14681455, 25901680, 26684695, 30075139 and 2 more]; RPL18 (IntAct/CORUM) [PMID 12777385, 14681386, 14681455, 25901680, 26684695, 30075139 and 2 more]; RPL18A (IntAct/CORUM) [PMID 12777385, 14681386, 14681455, 25901680, 26684695, 30075139 and 2 more]; RPL19 (IntAct/CORUM) [PMID 12777385, 14681386, 14681455, 25901680, 26684695, 30075139 and 2 more]; RPL21 (IntAct/CORUM) [PMID 12777385, 14681386, 14681455, 25901680, 26684695, 30075139 and 2 more]; RPL22 (CORUM) [PMID 12777385, 14681386]; RPL23 (IntAct/CORUM) [PMID 12777385, 14681386, 14681455, 25901680, 26684695, 30075139 and 2 more]; RPL23A (IntAct/CORUM) [PMID 12777385, 14681386, 14681455, 25901680, 26684695, 30075139 and 2 more]; RPL24 (IntAct/CORUM) [PMID 12777385, 14681386, 14681455, 25901680, 26684695, 30075139 and 2 more]; RPL26 (CORUM) [PMID 12777385, 14681386]; RPL27 (IntAct/CORUM) [PMID 12777385, 14681386, 14681455, 25901680, 26684695, 30075139 and 2 more]; RPL27A (IntAct/CORUM) [PMID 12777385, 14681386, 14681455, 25901680, 26684695, 30075139 and 2 more]; RPL28 (IntAct/CORUM) [PMID 12777385, 14681386, 14681455, 25901680, 26684695, 30075139 and 2 more]; RPL29 (IntAct/CORUM) [PMID 12777385, 14681386, 14681455, 25901680, 26684695, 30075139 and 2 more]; RPL3 (IntAct/CORUM) [PMID 12777385, 14681386, 14681455, 25901680, 30075139]; RPL30 (IntAct/CORUM) [PMID 12777385, 14681386, 14681455, 14743216, 25901680, 26684695 and 3 more]; RPL31 (IntAct/CORUM) [PMID 12777385, 14681386, 14681455, 25901680, 26684695, 30075139 and 2 more]; RPL32 (IntAct/CORUM) [PMID 12777385, 14681386, 14681455, 25901680, 26684695, 30075139 and 2 more]; RPL34 (IntAct/CORUM) [PMID 14681386, 14681455, 25901680, 26684695, 30075139, 34081545 and 1 more]; RPL35 (IntAct/CORUM) [PMID 12777385, 14681386, 14681455, 25901680, 26684695, 30075139 and 2 more]; RPL35A (IntAct/CORUM) [PMID 12777385, 14681386, 14681455, 25901680, 26684695, 30075139 and 2 more]; RPL36 (IntAct/CORUM) [PMID 12777385, 14681386, 14681455, 25901680, 26684695, 30075139 and 2 more]; RPL36A (IntAct/CORUM) [PMID 12777385, 14681386, 14681455, 25901680, 26684695, 30075139 and 2 more]; RPL37 (IntAct/CORUM) [PMID 14681386, 14681455, 25901680, 26684695, 30075139, 34081545 and 1 more]; RPL37A (IntAct/CORUM) [PMID 12777385, 14681386, 14681455, 25901680, 26684695, 30075139 and 2 more].
RPL4 is in a complex with RPL38 (IntAct/CORUM) [PMID 14681386, 14681455, 25901680, 26684695, 30075139, 34081545 and 1 more]; RPL39 (IntAct/CORUM) [PMID 12777385, 14681386, 14681455, 25901680, 26684695, 30075139 and 2 more]; RPL39L (IntAct) [PMID 14681455, 25901680, 30075139]; RPL3L (IntAct) [PMID 14681455, 25901680, 26684695, 30075139, 34081545, 36517592]; RPL41 (IntAct/CORUM) [PMID 14681386, 14681455, 25901680, 26684695, 30075139, 34081545 and 1 more]; RPL5 (IntAct/CORUM) [PMID 12777385, 14681386, 14681455, 25901680, 26684695, 30075139 and 2 more]; RPL6 (IntAct/CORUM) [PMID 12777385, 14681386, 14681455, 14743216, 25901680, 26684695 and 3 more]; RPL7 (IntAct/CORUM) [PMID 12777385, 14681386, 14681455, 25901680, 26684695, 30075139 and 2 more]; RPL7A (IntAct/CORUM) [PMID 12777385, 14681386, 14681455, 25901680, 26684695, 30075139 and 2 more]; RPL8 (IntAct/CORUM) [PMID 12777385, 14681386, 14681455, 14743216, 25901680, 26684695 and 3 more]; RPL9 (IntAct/CORUM) [PMID 12777385, 14681386, 14681455, 25901680, 26684695, 30075139 and 2 more]; RPL9P7 (IntAct/CORUM) [PMID 12777385, 14681386, 14681455, 25901680, 26684695, 30075139 and 2 more]; RPL9P8 (IntAct/CORUM) [PMID 12777385, 14681386, 14681455, 25901680, 26684695, 30075139 and 2 more]; RPLP0 (IntAct/CORUM) [PMID 12777385, 14681386, 14681455, 25901680, 26684695, 30075139 and 2 more]; RPLP1 (IntAct/CORUM) [PMID 12777385, 14681386, 14681455, 25901680, 26684695, 30075139 and 2 more]; RPLP2 (IntAct/CORUM) [PMID 12777385, 14681386, 14681455, 25901680, 26684695, 30075139 and 2 more]; RPS10 (CORUM) [PMID 14681386]; RPS11 (CORUM) [PMID 12777385, 14681386, 14743216]; RPS12 (CORUM) [PMID 12777385, 14681386]; RPS13 (CORUM) [PMID 12777385, 14681386, 14743216]; RPS14 (CORUM) [PMID 12777385, 14681386]; RPS15 (CORUM) [PMID 12777385, 14681386]; RPS15A (CORUM) [PMID 12777385, 14681386]; RPS16 (CORUM) [PMID 12777385, 14681386]; RPS17 (CORUM) [PMID 12777385, 14681386].
RPL4 is in a complex with RPS18 (CORUM) [PMID 12777385, 14681386]; RPS19 (CORUM) [PMID 14681386]; RPS2 (CORUM) [PMID 12777385, 14681386]; RPS20 (CORUM) [PMID 14681386]; RPS21 (CORUM) [PMID 14681386]; RPS23 (CORUM) [PMID 12777385, 14681386]; RPS24 (CORUM) [PMID 12777385, 14681386]; RPS25 (CORUM) [PMID 14681386]; RPS26 (CORUM) [PMID 14681386]; RPS27 (CORUM) [PMID 14681386]; RPS27A (CORUM) [PMID 14681386]; RPS28 (CORUM) [PMID 14681386]; RPS29 (CORUM) [PMID 12777385, 14681386]; RPS3 (CORUM) [PMID 14681386]; RPS3A (CORUM) [PMID 12777385, 14681386]; RPS4X (CORUM) [PMID 14681386]; RPS4Y1 (CORUM) [PMID 14681386]; RPS5 (CORUM) [PMID 14681386]; RPS6 (CORUM) [PMID 12777385, 14681386]; RPS7 (CORUM) [PMID 12777385, 14681386]; RPS8 (CORUM) [PMID 12777385, 14681386]; RPS9 (CORUM) [PMID 12777385, 14681386]; RPSA (CORUM) [PMID 14681386]; RSL1D1 (CORUM) [PMID 12777385]; SCYL2 (CORUM) [PMID 12777385].
RPL4 is in a complex with SLC25A5 (CORUM) [PMID 12777385]; SNU13 (CORUM) [PMID 12777385]; SRP14 (CORUM) [PMID 12777385]; SRPK1 (CORUM) [PMID 12777385]; TCOF1 (CORUM) [PMID 12777385]; TOP1 (CORUM) [PMID 12777385]; TUBA1A (CORUM) [PMID 12777385]; TUBB1 (CORUM) [PMID 12777385]; TUFM (CORUM) [PMID 12777385]; U2AF1 (CORUM) [PMID 12777385]; U2AF2 (CORUM) [PMID 12777385]; UBA52 (IntAct/CORUM) [PMID 14681386, 14681455, 25901680, 26684695, 30075139, 34081545 and 1 more]; YBX1 (CORUM) [PMID 12777385].